Personality Disorders
Homo sapiens, DisGeNET, all sources

UMLS: C0031212
Class: Mental or Behavioral Dysfunction

Score 0.3 or more (1):
SLC6A4

Score 0.1 to 0.3 (14):
- DRD2 (dopamine receptor D2)
- CBS (cystathionine beta-synthase)
- CHD2 (chromodomain helicase DNA binding protein 2)
- DNM1 (dynamin 1)
- TOR1A (torsin family 1 member A)
- GABRB3 (gamma-aminobutyric acid type A receptor subunit beta3)
- MAPK10 (mitogen-activated protein kinase 10)
- SCN1A (sodium voltage-gated channel alpha subunit 1)
- XK (X-linked Kx blood group antigen, Kell and VPS13A binding protein)
- SGCE (sarcoglycan epsilon)
- MTA2 (metastasis associated 1 family member 2)
- CUX2 (cut like homeobox 2)
- SPG21 (SPG21 abhydrolase domain containing, maspardin)
- KCTD17 (potassium channel tetramerization domain containing 17)

Score below 0.1, mostly text-mined (34):
MAOA, SFSWAP, ITSN2, TPH2, PRL, SNAP25, AMPD1, CHRNA7, COMT, CRP, CYP2D6, DPYD, DRD3, DRD4, TSC22D3, FGF9, NR3C1, HTR1A, HTR1B, HTR2A, IL6, IMPA1, LMNA, NHS, NRAS,
SOX4, THAS, ZNF185, BRAP, WASF2, CPSF4, SPOCK3, KCNIP4, DDX53
